RO0317379-000
Homo sapiens, Probes & Drugs

Targets (8):
- MERTK (MER proto-oncogene, tyrosine kinase): inhibitor; biochemical pActivity 6.23
- BMP2K (BMP2 inducible kinase): inhibitor; biochemical pActivity 5.98
- PDXK (pyridoxal kinase): inhibitor; biochemical pActivity 5.99
- PRKCB (protein kinase C beta): biochemical pActivity 6.0
- PRKCG (protein kinase C gamma): biochemical pActivity 6.0
- CDKL5 (cyclin dependent kinase like 5): inhibitor; biochemical pActivity 5.8
- AAK1 (AP2 associated kinase 1): inhibitor; biochemical pActivity 6.66
- NQO2 (N-ribosyldihydronicotinamide:quinone dehydrogenase 2): inhibitor; biochemical pActivity 5.74
